Gene list: cd28
Organism: Homo sapiens
Source: Harmonizome dataset GeneRIF Biological Term Annotations
Set type: biological term
Association: gene-biological term associations from literature-supported statements describing functions of genes
Measurement: association by literature curation
CD28 molecule. The protein encoded by this gene is essential for T-cell proliferation and survival, cytokine production, and T-helper type-2 development. Several alternatively spliced transcript variants encoding different isoforms have been found for this gene.[provided by RefSeq, Jul 2011] (NCBI Entrez Gene Database, 940)

Genes (72):
- AKT1 (AKT serine/threonine kinase 1)
- BCL2L1 (BCL2 like 1)
- CARD11 (caspase recruitment domain family member 11)
- CASP3 (caspase 3)
- CAV1 (caveolin 1)
- CCL3 (C-C motif chemokine ligand 3)
- CCL4 (C-C motif chemokine ligand 4)
- CD160 (CD160 molecule)
- CD2 (CD2 molecule)
- CD247 (CD247 molecule)
- CD27 (CD27 molecule)
- CD28 (CD28 molecule)
- CD40LG (CD40 ligand)
- CD5 (CD5 molecule)
- CD80 (CD80 molecule)
- CD86 (CD86 molecule)
- CD99 (CD99 molecule (Xg blood group))
- CDC42 (cell division cycle 42)
- CDKN1B (cyclin dependent kinase inhibitor 1B)
- CTLA4 (cytotoxic T-lymphocyte associated protein 4)
- DPP4 (dipeptidyl peptidase 4)
- FAS (Fas cell surface death receptor)
- FASLG (Fas ligand)
- FLNA (filamin A)
- FOXP3 (forkhead box P3)
- GRAP (GRB2 related adaptor protein)
- GRAP2 (GRB2 related adaptor protein 2)
- GRB2 (growth factor receptor bound protein 2)
- HAVCR1 (hepatitis A virus cellular receptor 1)
- HK2 (hexokinase 2)
- HSH2D (hematopoietic SH2 domain containing)
- ICOS (inducible T cell costimulator)
- ICOSLG (inducible T cell costimulator ligand)
- IFNG (interferon gamma)
- IKBKB (inhibitor of nuclear factor kappa B kinase subunit beta)
- IL10 (interleukin 10)
- IL12B (interleukin 12B)
- IL15 (interleukin 15)
- IL17A (interleukin 17A)
- IL2 (interleukin 2)
- IL21 (interleukin 21)
- IL23R (interleukin 23 receptor)
- ILF3 (interleukin enhancer binding factor 3)
- ITGA4 (integrin subunit alpha 4)
- ITGB1 (integrin subunit beta 1)
- ITK (IL2 inducible T cell kinase)
- JUN (Jun proto-oncogene, AP-1 transcription factor subunit)
- KCNA3 (potassium voltage-gated channel subfamily A member 3)
- KLRK1 (killer cell lectin like receptor K1)
- LCK (LCK proto-oncogene, Src family tyrosine kinase)
- MAP3K1 (mitogen-activated protein kinase kinase kinase 1)
- MAPK1 (mitogen-activated protein kinase 1)
- MAPK3 (mitogen-activated protein kinase 3)
- NECTIN1 (nectin cell adhesion molecule 1)
- NFAM1 (NFAT activating protein with ITAM motif 1)
- NFKB1 (nuclear factor kappa B subunit 1)
- PDCD1 (programmed cell death 1)
- PECAM1 (platelet and endothelial cell adhesion molecule 1)
- PIK3CD (phosphatidylinositol-4,5-bisphosphate 3-kinase catalytic subunit delta)
- PIP5K1A (phosphatidylinositol-4-phosphate 5-kinase type 1 alpha)
- PRF1 (perforin 1)
- PRKCQ (protein kinase C theta)
- PSTPIP1 (proline-serine-threonine phosphatase interacting protein 1)
- PTPN22 (protein tyrosine phosphatase non-receptor type 22)
- STK10 (serine/threonine kinase 10)
- TNF (tumor necrosis factor)
- TNFRSF14 (TNF receptor superfamily member 14)
- TNFRSF9 (TNF receptor superfamily member 9)
- TNFSF9 (TNF superfamily member 9)
- VAV1 (vav guanine nucleotide exchange factor 1)
- XCL1 (X-C motif chemokine ligand 1)
- ZAP70 (zeta chain of T cell receptor associated protein kinase 70)
